Organism: Homo sapiens
Source: Enrichr library huMAP
Set type: proteins that physically interact with the named protein or belong to its complex
Resource: http://proteincomplexes.org/

Genes (53):
NSA2 RPL26L1 NOC3L RBM28 DDX21 RPF2 REXO4 RRP8 GNL3 MPHOSPH10 LARP1 FYTTD1 LARP7 NOP16 NOP53 RPL17 ZC3HAV1 IGF2BP3 DHX30 RPL26 UPF1 MYEF2 MYBBP1A RRP9 LLPH
RPS5 MOV10 DDX56 IMP3 PES1 EBNA1BP2 NMNAT1 RPL7L1 RRP1B CCDC137 SPOUT1 GTPBP4 STAU2 MRTO4 FTSJ3 DDX27 HERC5 TSR1 RPL36A RRS1 GZF1 ZNF771 TENT4B DDX24 NOP56
DKC1 NIP7 LYAR

Gene set: DDX31
